Organism: Homo sapiens
Source: Enrichr library GTEx Tissues V8 2023
Set type: genes expressed above or below average in a tissue or tissue sample
Resource: https://gtexportal.org/home/

Up-regulated or higher (100):
ACOD1, ADAMTS1, ADAMTS15, ADAMTS4, ADIPOQ, AGPAT2, AIFM2, ALDH1A3, AQP7, ARHGEF15, BDKRB2, CCDC71L, CCL2, CCNL1, CD93, CDC42EP2, CDC42EP4, CDKN2C, CH25H, CIDEA, CIDEC, CPSF4L, CRISPLD2, CXCL2, DCUN1D3,
DDX3X, DLC1, DUSP6, ELOVL5, FABP4, FAM110D, FAM89A, FASN, FOSB, G0S2, GFPT2, GGCT, GPAM, GPBAR1, GYG2, HAS1, HEBP2, IL10, IL1B, IL6, KDM6B, LGALS12, LIF, LPL, MAP3K8,
MCL1, MDFI, MEDAG, MEST, MGST1, MMP19, MT1A, MT1E, MT1M, MT2A, MYC, NMB, NOCT, NWD2, NXNL1, OR2B11, OR52N1, OR52N5, PDPN, PIM1, PLAU, PLIN1, PLXNA4, PNPLA2, PPARG,
PPP1R15B, PRKAR2B, PRRT4, RARRES1, RASD1, RDH5, RGS16, SCD, SELE, SERTAD1, SLC25A1, SLC25A25, SLC29A4, SLC7A10, SMIM3, SNAI1, SOCS3, SOX17, SRPX, THRSP, TIMP4, TMEM132C, TMEM88, TRIB1, ZFP36

Set: Adipose - Visceral (Omentum) Female 30-39
